# UGCCCUG

Organism: Rattus norvegicus
Source: miEAA, miRBase Seed family mature

microRNAs (1):
- rno-miR-874-3p
